Organism: Homo sapiens
Source: GenCC gene-disease validity submissions

Genes (1):
- PYCR2 (pyrroline-5-carboxylate reductase 2): definitive (autosomal recessive, Illumina) PMID:25865492 PMID:27130255; strong (autosomal recessive, Labcorp Genetics (formerly Invitae)) PMID:25865492 PMID:27130255; strong (autosomal recessive, G2P) PMID:25865492; strong (autosomal recessive, PanelApp Australia) PMID:25865492 PMID:27130255; 2 more

Disease: leukodystrophy, hypomyelinating, 10
Identifier: MONDO:0014632
